# nuclear chromosome

Organism: Mus musculus
Source: miEAA, miRPathDB GO Cellular component mature

microRNAs (5):
- mmu-miR-126a-5p
- mmu-miR-1932
- mmu-miR-369-5p
- mmu-miR-450a-5p
- mmu-miR-713
